Organism: Homo sapiens
Source: Harmonizome dataset COMPARTMENTS Text-mining Protein Localization Evidence Scores
Set type: cellular component
Association: protein-cellular component associations from automated text-mining of biomedical literature
Measurement: association by text-mining

Genes (87):
- TRIM66 (tripartite motif containing 66)
- EPC1 (enhancer of polycomb 1)
- MIS18BP1 (MIS18 binding protein 1)
- ASZ1 (ankyrin repeat, SAM and basic leucine zipper domain containing 1)
- CBX3 (chromobox 3)
- H3-7 (H3.7 histone (putative))
- H3-3B (H3.3 histone B)
- H3-3A (H3.3 histone A)
- SUV39H1 (SUV39H1 histone lysine methyltransferase)
- KDM4B (lysine demethylase 4B)
- MECP2 (methyl-CpG binding protein 2)
- BRDT (bromodomain testis associated)
- CBX5 (chromobox 5)
- H4C11 (H4 clustered histone 11)
- H4C8 (H4 clustered histone 8)
- H4C12 (H4 clustered histone 12)
- H4C14 (H4 clustered histone 14)
- H4C15 (H4 clustered histone 15)
- H4C4 (H4 clustered histone 4)
- H4C9 (H4 clustered histone 9)
- H4C3 (H4 clustered histone 3)
- H4C2 (H4 clustered histone 2)
- H4C5 (H4 clustered histone 5)
- H4C1 (H4 clustered histone 1)
- H4C6 (H4 clustered histone 6)
- H4C16 (H4 histone 16)
- H4C13 (H4 clustered histone 13)
- SALL1 (spalt like transcription factor 1)
- DNMT1 (DNA methyltransferase 1)
- CSNK2A2 (casein kinase 2 alpha 2)
- MSL2 (MSL complex subunit 2)
- CTTNBP2 (cortactin binding protein 2)
- UHRF1 (ubiquitin like with PHD and ring finger domains 1)
- MAU2 (MAU2 sister chromatid cohesion factor)
- SAE1 (SUMO1 activating enzyme subunit 1)
- SMC5 (structural maintenance of chromosomes 5)
- DDX5 (DEAD-box helicase 5)
- H1-7 (H1.7 linker histone)
- ECEL1 (endothelin converting enzyme like 1)
- MED26 (mediator complex subunit 26)
- CENPB (centromere protein B)
- LRWD1 (leucine rich repeats and WD repeat domain containing 1)
- BIN2 (bridging integrator 2)
- MTBP (MDM2 binding protein)
- SUV39H2 (SUV39H2 histone lysine methyltransferase)
- KMT5C (lysine methyltransferase 5C)
- PHF13 (PHD finger protein 13)
- HMGB3 (high mobility group box 3)
- H3C6 (H3 clustered histone 6)
- H3C10 (H3 clustered histone 10)
- H3C3 (H3 clustered histone 3)
- ZNF222 (zinc finger protein 222)
- PLA2G6 (phospholipase A2 group VI)
- H3C1 (H3 clustered histone 1)
- UBA2 (ubiquitin like modifier activating enzyme 2)
- SMC6 (structural maintenance of chromosomes 6)
- AURKC (aurora kinase C)
- FOXN1 (forkhead box N1)
- SOX1 (SRY-box transcription factor 1)
- DOT1L (DOT1 like histone lysine methyltransferase)
- TFPI (tissue factor pathway inhibitor)
- SMC2 (structural maintenance of chromosomes 2)
- HDLBP (high density lipoprotein binding protein)
- TERF2 (telomeric repeat binding factor 2)
- TERF1 (telomeric repeat binding factor 1)
- TBP (TATA-box binding protein)
- HSF2 (heat shock transcription factor 2)
- TRIM24 (tripartite motif containing 24)
- UBE2I (ubiquitin conjugating enzyme E2 I)
- CNOT1 (CCR4-NOT transcription complex subunit 1)
- CFI (complement factor I)
- SETDB1 (SET domain bifurcated histone lysine methyltransferase 1)
- SRSF2 (serine and arginine rich splicing factor 2)
- UBE2H (ubiquitin conjugating enzyme E2 H)
- DEK (DEK proto-oncogene)
- EIF3A (eukaryotic translation initiation factor 3 subunit A)
- TOP2B (DNA topoisomerase II beta)
- NIPBL (NIPBL cohesin loading factor)
- HOXA9 (homeobox A9)
- SLBP (stem-loop histone mRNA binding protein)
- SUMO1 (small ubiquitin like modifier 1)
- XRCC1 (X-ray repair cross complementing 1)
- ATM (ATM serine/threonine kinase)
- ATRX (ATRX chromatin remodeler)
- SYCP3 (synaptonemal complex protein 3)
- SMARCA2 (SWI/SNF related BAF chromatin remodeling complex subunit ATPase 2)
- SMARCA4 (SWI/SNF related BAF chromatin remodeling complex subunit ATPase 4)

Gene set: chromocenter
A region in which centric, heterochromatic portions of one or more chromosomes form a compact structure. (Gene Ontology, GO_0010369)
